Set: Focal Adhesion(Homo sapiens)
Species: Homo sapiens
Database: Harmonizome dataset WikiPathways Pathways 2014
Link: http://www.wikipathways.org/instance/WP306_r80308
Set type: pathway

Genes (186):
FYN THBS1 CHAD HCK RAPGEF1 TNN COMP RAF1 LAMC3 PIK3R4 RELN ACTB COL5A3 MYL6 MAP2K5 LAMB1 CDC42 BAD MAP2K2 PDGFRB AKT3 MAPK12 COL1A2 MAPK7 FN1
COL5A1 COL4A1 BLK GSK3B BCL2 FGR ELK1 CAPN1 MYLK2 RAP1B LAMA1 MAP2K1 PTK6 FARP2 PTK2 PAK3 TESK2 PIK3CA MAPK8 PIK3CG PIP5K1C ARAF LAMA3 FLT1 MYLK
AKT2 IBSP MAPK1 PPP1R12A SOS1 HGF VTN ROCK2 CCND2 BCAR1 LOC100996792 SRC COL2A1 LAMA5 MAP2K3 ITGB4 BRAF ITGB5 MAPK9 ITGAV SPP1 SHC1 CAV1 VEGFC MET
THBS4 EGFR COL4A6 ITGAX RAC2 ACTN1 ITGA11 EGF PDGFRA COL6A2 RHOA AKT1 ITGB8 LAMB2 TLN1 PAK4 THBS3 RHOB RAC1 ITGA7 VWF ITGB7 PDGFC ITGAE LAMC1
COL4A2 PIK3R2 VASP ITGB3 ILK SRMS PGF CAV3 PIK3R5 VEGFB ITGA4 COL5A2 LAMC2 ITGA3 PAK6 LAMA2 ITGA9 STYK1 ITGB2 ITGA10 CCND3 TNR ERBB2 FLNA ITGAM
MAP2K6 KDR PIK3CD RAC3 PAK1 ROCK1 PDGFA SHC3 LAMA4 VEGFD BIRC3 ITGA5 TNK2 PTEN COL3A1 ITGA2B ITGA2 VCL BIRC2 ITGB6 COL1A1 JUN CAV2 CRK COL11A1
PDPK1 ITGAL ARHGAP5 PIK3R1 ITGA6 VAV1 PARVB THBS2 IGF1 PXN TNK1 SEBOX GRB2 LAMB3 PDGFD IGF1R ITGA8 CCND1 RAP1A MAPK4 COL11A2 PAK5 COL4A4 PAK2 MAPK6
PIK3CB TXK TNXB ITGAD ACTG1 ITGB1 DOCK1 ZYX TNC PELO PDGFB
